regulation of phosphate transport
Mus musculus, Gene Ontology annotations

Any process that modulates the frequency, rate or extent of phosphate transport. Phosphate transport is the directed movement of phosphate into, out of or within a cell, or between cells, by means of some agent such as a transporter or pore.

Identifier: GO:0010966
Parent terms: is a regulation of transport
Regulates: regulates phosphate ion transport
Child terms with annotated genes: regulation of sodium-dependent phosphate transport (5); regulation of phosphate transmembrane transport (3)
Aspect: biological process
Evidence codes: IEA electronic annotation; IGI genetic interaction; IMP mutant phenotype; ISO sequence orthology

Genes annotated directly (4):
- Fgf23 (fibroblast growth factor 23): involved in, IEA; ISO
- Fgfr1 (fibroblast growth factor receptor 1): acts upstream of or within, IGI with Fgfr4 PMID:24259513
- Fgfr4 (fibroblast growth factor receptor 4): acts upstream of or within, IGI with Fgfr1 PMID:24259513
- Ros1 (Ros1 proto-oncogene, receptor tyrosine kinase): acts upstream of or within, IMP PMID:12773415

Further genes annotated to more specific terms (7):
Atf4, Cebpb, Cldn3, Sfrp4, Slc34a1, Stc2, Vdr
